# megacystis-microcolon-intestinal hypoperistalsis syndrome 4

Organism: Homo sapiens
Source: GenCC gene-disease validity submissions

Genes (1):
- MYL9 (myosin light chain 9): strong (autosomal recessive, Ambry Genetics); strong (autosomal recessive, Labcorp Genetics (formerly Invitae)) PMID:27481187 PMID:29453416; strong (autosomal recessive, PanelApp Australia) PMID:29453416 PMID:32621347

Identifier: MONDO:0030296
